Relations of Homo sapiens ASGR1 in curated interaction databases, through Pathway Commons

ASGR1 interacts with ABAT (IntAct/BioGRID) [PMID 28514442, 33961781]; AHNAK2 (IntAct/BioGRID) [PMID 32296183]; AMIGO1 (IntAct/BioGRID) [PMID 32296183]; APH1A (IntAct/BioGRID) [PMID 32296183]; APP (BioGRID) [PMID 21832049]; ASGR2 (HPRD) [PMID 2834401]; ATP1B4 (IntAct/BioGRID) [PMID 32296183]; BLCAP (IntAct/BioGRID) [PMID 32296183]; CANX (BioGRID) [PMID 23233672]; CD81 (IntAct) [PMID 32900848]; CERS2 (IntAct/BioGRID/HPRD) [PMID 11543633, 21988832]; CLDN7 (IntAct/BioGRID) [PMID 32296183]; CLEC4G (IntAct/BioGRID) [PMID 18230642, 18624398]; CPLX4 (IntAct/BioGRID) [PMID 32296183]; CREB3L1 (IntAct/BioGRID) [PMID 32296183]; CYB5R3 (IntAct/BioGRID) [PMID 32296183]; DHFR (HPRD) [PMID 1935897]; EDEM1 (BioGRID) [PMID 23233672]; ERGIC3 (IntAct/BioGRID) [PMID 32296183]; FAM209A (IntAct/BioGRID) [PMID 32296183]; FBXO6 (BioGRID) [PMID 23233672]; FCGR1A (IntAct/BioGRID) [PMID 32296183]; FGF11 (BioGRID) [PMID 28027390]; FNDC9 (IntAct/BioGRID) [PMID 32296183]; GALNT12 (BioGRID) [PMID 33961781].
ASGR1 interacts with GALNT5 (BioGRID) [PMID 33961781]; GOLM1 (BioGRID) [PMID 33961781]; GPX8 (IntAct/BioGRID) [PMID 32296183]; HIBADH (IntAct/BioGRID) [PMID 32296183]; HIVEP1 (BioGRID) [PMID 21988832]; HNF1A (BIND) [PMID 14988562]; HNF4A (BIND) [PMID 14988562]; HNRNPH1 (BioGRID) [PMID 26760575]; HSP90AA1 (HPRD) [PMID 12167617]; HSP90B1 (HPRD) [PMID 12167617]; HSPA5 (BioGRID) [PMID 23233672]; IGFBP5 (IntAct/BioGRID) [PMID 32296183]; ITGA1 (BIND) [PMID 16008586]; KIR2DL3 (IntAct/BioGRID) [PMID 32296183]; LAMTOR5 (BioGRID) [PMID 23241634]; LEUTX (IntAct/BioGRID) [PMID 32296183]; LMNA (BioGRID) [PMID 24623722]; MCEMP1 (IntAct/BioGRID) [PMID 32296183]; NEMP1 (IntAct/BioGRID) [PMID 32296183]; NLK (IntAct/BioGRID) [PMID 18230642, 18624398]; PDZK1IP1 (IntAct/BioGRID) [PMID 32296183]; PLVAP (IntAct/BioGRID) [PMID 28514442, 33961781]; PTPN2 (IntAct/BioGRID) [PMID 28514442, 33961781]; RAF1 (BioGRID) [PMID 36244648]; RBBP6 (IntAct/BioGRID) [PMID 18230642, 18624398].
ASGR1 interacts with RNF19B (IntAct/BioGRID) [PMID 32296183]; SAR1A (IntAct/BioGRID) [PMID 32296183]; SLC10A1 (IntAct/BioGRID) [PMID 32296183]; SLC35C2 (IntAct/BioGRID) [PMID 32296183]; SPAG4 (IntAct/BioGRID) [PMID 32296183]; SPRY4 (BioGRID) [PMID 33961781]; SUSD3 (IntAct/BioGRID) [PMID 32296183]; SYVN1 (BioGRID) [PMID 23233672]; TG (HPRD) [PMID 12477859]; TMX2 (IntAct/BioGRID) [PMID 32296183]; VKORC1 (BioGRID) [PMID 21103663]; VSIR (IntAct/BioGRID) [PMID 32296183]; ZRANB1 (BioGRID) [PMID 35944360].